# Thex_460, allen brain

Organism: Homo sapiens
Source: Human Reference Atlas ASCT+B tables
Organ: allen brain
References: Siletti, Kimberly et al. 2022. "Transcriptomic diversity of cell types across the adult human brain." bioRxiv. https://doi.org/10.1101/2022.10.12.511898; https://doi.org/10.1101/2022.10.12.511898

Gene markers (2):
DMRTA1, LINC01239

Located in: thalamus
